Organism: Homo sapiens
Source: miEAA, miRTarBase mature

microRNAs (104):
hsa-miR-510-5p, hsa-miR-6884-3p, hsa-miR-3175, hsa-miR-34a-5p, hsa-miR-302d-5p, hsa-miR-4479, hsa-miR-519a-3p, hsa-miR-1539, hsa-miR-5572, hsa-miR-4444, hsa-miR-5692a, hsa-miR-876-5p, hsa-miR-614, hsa-miR-5692b, hsa-miR-34a-3p, hsa-miR-5692c, hsa-miR-4303, hsa-miR-4323, hsa-miR-6776-3p, hsa-miR-520d-3p, hsa-miR-95-5p, hsa-miR-1228-3p, hsa-miR-29b-3p, hsa-miR-552-5p, hsa-miR-4703-5p,
hsa-miR-3195, hsa-miR-29c-3p, hsa-miR-302b-5p, hsa-miR-5089-5p, hsa-miR-302d-3p, hsa-miR-34c-3p, hsa-miR-6875-3p, hsa-miR-6777-5p, hsa-miR-302b-3p, hsa-miR-519c-3p, hsa-miR-128-2-5p, hsa-miR-4305, hsa-miR-10b-3p, hsa-miR-3944-5p, hsa-miR-3942-5p, hsa-miR-3074-3p, hsa-miR-6845-5p, hsa-miR-4269, hsa-miR-1290, hsa-miR-483-3p, hsa-miR-1266-3p, hsa-miR-4468, hsa-miR-373-3p, hsa-miR-372-3p, hsa-miR-4514,
hsa-miR-6840-3p, hsa-miR-302e, hsa-miR-6807-5p, hsa-miR-1976, hsa-miR-6506-5p, hsa-miR-4692, hsa-miR-6889-5p, hsa-miR-6751-3p, hsa-miR-302a-3p, hsa-miR-519e-5p, hsa-miR-519b-3p, hsa-miR-6793-3p, hsa-miR-136-5p, hsa-miR-1277-5p, hsa-miR-520a-3p, hsa-miR-5699-5p, hsa-miR-152-5p, hsa-miR-5702, hsa-let-7b-5p, hsa-miR-4749-5p, hsa-miR-6750-3p, hsa-miR-1227-5p, hsa-miR-515-5p, hsa-miR-6715b-5p, hsa-miR-4524b-3p,
hsa-miR-6782-3p, hsa-miR-4677-3p, hsa-miR-28-3p, hsa-miR-3692-3p, hsa-miR-29a-3p, hsa-miR-4706, hsa-miR-335-5p, hsa-miR-7156-3p, hsa-miR-2277-5p, hsa-miR-619-5p, hsa-miR-520e-3p, hsa-miR-103a-3p, hsa-miR-6762-5p, hsa-miR-1199-5p, hsa-miR-450a-2-3p, hsa-miR-4529-5p, hsa-miR-520c-3p, hsa-miR-520b-3p, hsa-miR-484, hsa-miR-302c-3p, hsa-miR-128-1-5p, hsa-miR-5004-3p, hsa-miR-4260, hsa-miR-107, hsa-miR-4742-5p,
hsa-miR-17-5p, hsa-miR-6165, hsa-miR-3167, hsa-miR-146b-3p

microRNA set: PER1
